MP_ABSENT_INNER_CELL_MASS
Mus musculus, MSigDB 2026.2.Mm, Mammalian Phenotype Ontology

absence of the cells of the blastocyst that develop into the body of the embryo

Exact source: MP:0004964

Members (30):
Itgb1, Tada3, Haus4, Tubgcp2, Pdcd7, Scfd1, Taf5, Pou5f1, Mga, Gnl3, Taf12, Csnk2b, Dmbt1, Ctnna1, Racgap1, Trrap, Ctcf, Gmnn, Emg1, Fen1, Pot1a, Thoc1, Mcrs1, Polr1b, Incenp,
Nelfb, Eny2, Osbp, Tbcc, Nup93
